Organism: Danio rerio
Source: Gene Ontology annotations
Aspect: biological process
Evidence codes: ISS sequence or structural similarity

Genes annotated directly (1):
- aldh5a1 (aldehyde dehydrogenase 5 family, member A1 (succinate-semialdehyde dehydrogenase)): acts upstream of or within, ISS

GO term: short-chain fatty acid metabolic process
The chemical reactions and pathways involving a short-chain fatty acid. A short-chain fatty acid has an aliphatic tail containing fewer than 6 carbons.
Identifier: GO:0046459
Synonyms: short-chain fatty acid metabolism
Parent terms: is a fatty acid metabolic process
